CSF2RBP1 (Homo sapiens): relations recorded in curated interaction databases

CSF2RBP1 interacts with PTPN11 (BioGRID) [PMID 9361008].